Organism: Danio rerio
Source: FishEnrichr library WikiPathways 2018
Set type: genes taking part in a curated pathway

Genes (23):
acaca acsl1a acsl1b acsl3a acsl3b acsl4a acsl4b acsl5 asns cpt1aa cpt1ab cpt1b cpt2 dgat2 fasn g6pc1a.1 glud1a glud1b mtor pck1 pfkma pfkmb slc25a20

Gene set: Effect of L-carnitine on metabolism WP3992
